Organism: Homo sapiens
Source: CellMarker 2.0
Tissue: Skin
Condition: normal

Marker genes (1):
- TWIST1 (twist family bHLH transcription factor 1): experiment (PMID 32494013)

Cell type: Cranial neural crest-derived mesenchymal cell, Skin
Papers: Hair-bearing human skin generated entirely from pluripotent stem cells. Nature 2020 (PMID 32494013)
